Organism: Homo sapiens
Source: miEAA, miRTarBase mature

microRNAs (37):
hsa-miR-134-3p, hsa-miR-135a-5p, hsa-miR-135b-5p, hsa-miR-1468-3p, hsa-miR-185-5p, hsa-miR-19a-3p, hsa-miR-19b-3p, hsa-miR-2467-5p, hsa-miR-3141, hsa-miR-3163, hsa-miR-3195, hsa-miR-378a-5p, hsa-miR-3960, hsa-miR-4467, hsa-miR-4469, hsa-miR-455-5p, hsa-miR-4645-5p, hsa-miR-4668-3p, hsa-miR-4673, hsa-miR-4743-5p, hsa-miR-548aj-5p, hsa-miR-548aw, hsa-miR-548f-5p, hsa-miR-548g-5p, hsa-miR-548x-5p,
hsa-miR-615-5p, hsa-miR-6731-5p, hsa-miR-6742-5p, hsa-miR-6746-5p, hsa-miR-7106-3p, hsa-miR-7114-5p, hsa-miR-7704, hsa-miR-8072, hsa-miR-8074, hsa-miR-8085, hsa-miR-889-5p, hsa-miR-92a-2-5p

microRNA set: ARC
